dihydroorotate dehydrogenase activity
Homo sapiens, Gene Ontology annotations

Catalysis of the reaction: (S)-dihydroorotate + A = AH(2) + orotate.

Identifier: GO:0004152
Parent terms: is a oxidoreductase activity, acting on the CH-CH group of donors
Child terms with annotated genes: dihydroorotate dehydrogenase (quinone) activity (1)
Aspect: molecular function
Evidence codes: IBA biological aspect of ancestor; IEA electronic annotation

Genes annotated directly (1):
- DHODH (dihydroorotate dehydrogenase (quinone)): enables, IEA; IBA
